regulation of cardiac muscle contraction
Sus scrofa, Gene Ontology annotations

Any process that modulates the frequency, rate or extent of cardiac muscle contraction.

Identifier: GO:0055117
Parent terms: is a regulation of striated muscle contraction; is a regulation of heart contraction
Regulates: regulates cardiac muscle contraction
Child terms with annotated genes: regulation of cardiac muscle contraction by calcium ion signaling (10); negative regulation of cardiac muscle contraction (2); positive regulation of cardiac muscle contraction (4); regulation of cardiac muscle cell contraction (17)
Aspect: biological process
Evidence codes: IBA biological aspect of ancestor; IEA electronic annotation

Genes annotated directly (1):
- RNF207 (ring finger protein 207): involved in, IBA

Genes annotated directly: involved in, IEA (12):
- ADRA1A (adrenoceptor alpha 1A)
- ADRA1B (adrenoceptor alpha 1B)
- ANK2 (ankyrin 2)
- BMP10 (bone morphogenetic protein 10)
- CAV3 (caveolin 3)
- GJA5 (gap junction protein alpha 5)
- HCN4 (hyperpolarization activated cyclic nucleotide gated potassium channel 4)
- P2RX4 (purinergic receptor P2X 4)
- RYR2 (ryanodine receptor 2)
- SCN10A (sodium voltage-gated channel alpha subunit 10)
- SMAD7 (SMAD family member 7)
- TNNI3K (TNNI3 interacting kinase)

Further genes annotated to more specific terms (25):
RANGRF, SLC9A1, KCNQ1, JUP, PLN, CASQ2, TNNI3, FKBP1A, PKP2, CLIC2, CACNA1C, ACE2, ADRB3, DSC2, SRI, CTNNA3, ATP2A2, AKAP9, FKBP1B, TRPM4, ADRB2, RGS2, DSP, NPPA, ATP1B1
